Gene set: dorsal aorta development (GO:0035907)
Species: Danio rerio
Database: FishEnrichr library GO Biological Process GeneRIF
Set type: genes linked to the term through PubMed papers that mention both

Genes (11):
- spi1b (Spi-1 proto-oncogene b)
- rspo1 (R-spondin 1)
- pank2 (pantothenate kinase 2)
- vegfaa (vascular endothelial growth factor Aa)
- cdh5 (cadherin 5)
- aqp8a.1 (aquaporin 8a, tandem duplicate 1)
- wnt16 (wingless-type MMTV integration site family, member 16)
- flt4 (fms related receptor tyrosine kinase 4)
- irf8 (interferon regulatory factor 8)
- kdrl (kinase insert domain receptor like)
- LOC101885606 (uncharacterized LOC101885606)
